DPP3 (Homo sapiens): relations recorded in MSigDB transcription factor motif sets

DPP3 has its expression controlled by ELF1; ELF2; ELK1; ETS1; ETS2; ETV4; ETV7; GABPA; GABPB2; KAT2B; REPIN1; SP1; UBP1.